Organism: Homo sapiens
Source: Gene Ontology annotations
Aspect: biological process
Evidence codes: ISS sequence or structural similarity

Genes annotated directly (2):
- SOX9 (SRY-box transcription factor 9): involved in, ISS
- SOX8 (SRY-box transcription factor 8): involved in, ISS

Further genes annotated to more specific terms (6):
BBS4 NRL RORB RP1 SAMD11 SAMD7

GO term: retinal rod cell differentiation
The process in which a relatively unspecialized cell acquires the specialized features of a retinal rod cell.
Identifier: GO:0060221
Parent terms: is a camera-type eye photoreceptor cell differentiation
Child terms with annotated genes: retinal rod cell development (6)
